Relations of Homo sapiens ZCCHC2 in curated interaction databases, through Pathway Commons

ZCCHC2 interacts with ARMC8 (BioGRID) [PMID 29911972, 33961781]; DAZL (BioGRID) [PMID 29395067]; HELZ (BioGRID) [PMID 29395067]; HNRNPH1 (BioGRID) [PMID 26760575]; HUWE1 (BioGRID) [PMID 31677785]; MYC (BioGRID) [PMID 31677785]; OTUD4 (BioGRID) [PMID 29395067]; PRRC2A (BioGRID) [PMID 29395067]; R3HDM2 (BioGRID) [PMID 29395067]; RANBP9 (BioGRID) [PMID 35833506]; RMND5A (IntAct) [PMID 28514442]; SHANK3 (IntAct/BioGRID) [PMID 21653829]; SQSTM1 (BioGRID) [PMID 34079125]; SYNE3 (BioGRID) [PMID 34079125]; UBAP2L (BioGRID) [PMID 29395067]; VIRMA (BioGRID) [PMID 29507755]; YTHDF2 (BioGRID) [PMID 29395067]; YTHDF3 (BioGRID) [PMID 29395067].